Organism: Homo sapiens
Source: Harmonizome dataset Rummagene Transcription Factor Associations 2026
Set type: transcription factor
Association: gene-transcription factor associations from automated text-mining of biomedical literature
Measurement: association by text-mining

Genes (43):
ADNP, ARF1, ATP6V0B, AUP1, BLZF1, CCDC137, CYP51A1, DDI2, DDX18, DDX21, E2F2, EBP, ELAVL1, EPRS1, ESF1, GLMP, GMCL1, GPRIN1, LBHD1, MCM5, MIX23, NBN, NR2C2AP, NSMCE2, NTAQ1,
PDCD11, PLEKHG4, PLIN3, PPFIA1, PROSER1, PSMD7, RAC1, RINT1, SHQ1, SMC6, SP6, SPIN4, TFAP2A, TIMM50, TMEM267, UCHL3, USP42, WDR46

Gene set: PMC11373733-ABR-13-34_Suppl1.pdf-227-ZBTB9_ZBTB9
Study: PMC11373733
